Organism: Homo sapiens
Source: miEAA, miRWalk GO mature

microRNAs (48):
- hsa-let-7a-5p
- hsa-let-7b-5p
- hsa-miR-1-3p
- hsa-miR-10a-5p
- hsa-miR-124-3p
- hsa-miR-130b-5p
- hsa-miR-140-5p
- hsa-miR-145-5p
- hsa-miR-148a-3p
- hsa-miR-148b-3p
- hsa-miR-149-5p
- hsa-miR-150-5p
- hsa-miR-16-5p
- hsa-miR-181b-5p
- hsa-miR-181d-5p
- hsa-miR-182-5p
- hsa-miR-18a-5p
- hsa-miR-193b-3p
- hsa-miR-194-5p
- hsa-miR-19a-3p
- hsa-miR-19b-3p
- hsa-miR-200b-3p
- hsa-miR-200c-3p
- hsa-miR-205-5p
- hsa-miR-21-5p
- hsa-miR-23b-3p
- hsa-miR-24-3p
- hsa-miR-25-3p
- hsa-miR-26a-5p
- hsa-miR-26b-5p
- hsa-miR-29a-3p
- hsa-miR-29c-3p
- hsa-miR-30a-3p
- hsa-miR-30c-5p
- hsa-miR-320a-3p
- hsa-miR-335-5p
- hsa-miR-346
- hsa-miR-374a-5p
- hsa-miR-375-3p
- hsa-miR-429
- hsa-miR-484
- hsa-miR-615-3p
- hsa-miR-633
- hsa-miR-744-5p
- hsa-miR-877-3p
- hsa-miR-9-5p
- hsa-miR-92a-3p
- hsa-miR-93-5p

microRNA set: GO0032967 positive regulation of collagen biosynthetic process
